Organism: Homo sapiens
Source: Harmonizome dataset HMDB Metabolites of Enzymes
Set type: metabolite
Association: protein-metabolite associations by manual literature curation
Measurement: association by literature curation

Genes (34):
P4HB, SLC27A1, DGAT2, APOC3, CETP, LIPG, PNLIP, PLB1, LIPF, APOE, MGLL, APOA4, APOA5, CPT1A, CD36, PNLIPRP1, MOGAT1, APOA1, MOGAT2, MTTP, CES1, CPT2, APOB, LPL, PNPLA3,
PNLIPRP2, CPT1B, LIPA, DGAT1, LIPE, MOGAT3, LIPC, CEL, PNPLA4

Set: TG(20:3n6/16:0/22:5(7Z,10Z,13Z,16Z,19Z))
Link: http://www.hmdb.ca/metabolites/HMDB53686
